Disease: Fanconi anemia complementation group P
Species: Homo sapiens
Database: Alliance of Genome Resources disease annotations
Description: A Fanconi anemia characterized by increased chromosomal instability, progressive bone marrow failure and in some cases skeletal abnormalities that has material basis in homozygous or compound heterozygous mutation in the SLX4 gene on chromosome 16p13.3.
Identifier: DOID:0111092
Synonyms: FANCP; SLX4-RELATED CONDITION
Parent terms: is a autosomal recessive disease; is a Fanconi anemia
Evidence codes: IAGP association of genotype and phenotype; IEA electronic annotation

Associated genes (1):
- SLX4 (SLX4 structure-specific endonuclease subunit): implicated via orthology, IEA based on Slx4 (Mmu) | implicated, IAGP
